retinal pigment epithelium
Homo sapiens, Harmonizome dataset TISSUES Curated Tissue Protein Expression Evidence Scores

The pigment cell layer that nourishes the retinal cells, located just outside the retina and attached to the choroid. (BRENDA Tissue and Enzyme Source Ontology, BTO_0001177)

Set type: tissue
Association: protein-tissue associations by integrating evidence from manual literature curation
Measurement: association by literature curation

Genes (22):
ACADS AGRN AQP1 ATOH8 ATP1A1 ATP1B1 ATP1B2 BCO1 CD44 CLTB COG2 ENTREP2 FKBP8 FN1 GOLGB1 LRP12 NELFE RAI14 RPE65 SLC24A5 SLC6A6 VCAM1
